GO term: alpha-1,2-mannosyltransferase activity
Species: Arabidopsis thaliana
Database: Gene Ontology annotations
Description: Catalysis of the transfer of a mannose residue to an oligosaccharide, forming an alpha-(1->2) linkage.
Identifier: GO:0000026
Parent terms: is a mannosyltransferase activity
Child terms with annotated genes: GDP-Man:Man(3)GlcNAc(2)-PP-Dol alpha-1,2-mannosyltransferase activity (2); dol-P-Man:Man(8)GlcNAc(2)-PP-Dol alpha-1,2-mannosyltransferase activity (1); dol-P-Man:Man(6)GlcNAc(2)-PP-Dol alpha-1,2-mannosyltransferase activity (1)
Aspect: molecular function
Evidence codes: IBA biological aspect of ancestor; IGI genetic interaction

Genes annotated directly (2):
- AT5G14850 (Alg9-like mannosyltransferase family): enables, IBA
- EBS3 (Alg9-like mannosyltransferase family): enables, IGI with SGD:S000005163 PMID:22733738; IBA

Further genes annotated to more specific terms (1):
- LEW3 (UDP-Glycosyltransferase superfamily protein)
